# R3stR

Organism: Caenorhabditis elegans
Source: WormBase anatomy annotations

Post-embryonic cell of pedigree V6R.papppapp, male sensory rays, structural cell.

Genes expressed here (9):
- ram-5 (ZP domain-containing protein): WBPaper00004197
- rcan-1 (Calcipressin-like protein): uncertain, WBPaper00005829
- plx-2 (Plexin-2): WBPaper00006490
- mab-7 (Protein male abnormal 7): WBPaper00031131
- chn-1 (E3 ubiquitin-protein ligase CHIP): uncertain, WBPaper00006537
- unc-130 (Forkhead box protein unc-130): WBPaper00004380
- eff-1 (Protein kinase domain-containing protein): uncertain, WBPaper00005122
- sin-3 (Paired amphipathic helix protein sin-3): WBPaper00029394
- hsp-43 (SHSP domain-containing protein): uncertain, WBPaper00004387

Genes expressed here: uncertain, WBPaper00013489 (13):
- ceh-48 (One cut domain family member)
- cwp-4 (Coexpressed With Polycystins)
- cwp-1 (uncharacterized protein)
- egl-46 (Transcription factor egl-46)
- tbb-4 (Tubulin beta-4 chain)
- srw-140 (G-protein coupled receptors family 1 profile domain-containing protein)
- cwp-3 (Coexpressed With Polycystins)
- cwp-2 (uncharacterized protein)
- hlh-10 (Helix-loop-helix protein 10)
- AH6.3 (uncharacterized protein)
- twk-9 (Potassium channel domain-containing protein;TWiK family of potassium channels protein 9)
- aptf-4 (Transcription factor aptf-4)
- ces-2 (Transcription factor ces-2)

Identifier: WBbt:0004031
Synonyms: V6R.papppapp
Parent terms: is a post-embryonic cell; is a ray structural cell; part of ray 3 right
